Organism: Homo sapiens
Source: miEAA, miRPathDB Reactome mature

microRNAs (10):
- hsa-miR-200c-5p
- hsa-miR-26a-5p
- hsa-miR-30c-5p
- hsa-miR-376c-3p
- hsa-miR-5004-3p
- hsa-miR-503-5p
- hsa-miR-548ad-3p
- hsa-miR-550a-3p
- hsa-miR-6716-5p
- hsa-miR-6853-3p

microRNA set: COPI-mediated anterograde transport
